# lissencephaly 4

Organism: Homo sapiens
Source: Rat Genome Database disease ontology annotations
Evidence codes: IAGP association of genotype and phenotype

A microlissencephaly characterized by lissencephaly, severe brain atrophy, extreme microcephaly, and profound intellectual disability that has material basis in homozygous or compound heterozygous mutation in the NDE1 gene on chromosome 16p13.11.

Genes annotated directly (2):
- MYH11 (myosin heavy chain 11): IAGP from ClinVar
- NDE1 (nudE neurodevelopment protein 1): IAGP from ClinVar; IAGP from OMIM; IAGP from ClinVar PMID:18414213; 4 more

Identifier: DOID:0112235
Synonyms: LIS4; lissencephaly 4 with microcephaly
Parent terms: is a autosomal recessive disease; is a microlissencephaly; is a intellectual disability; is a microcephaly
